Factor: ZNF35 (zinc finger protein 35)
Organism: Homo sapiens
Source: GTRD 20.06 (part 4 of 4)
Method: at least one ChIP-seq meta-cluster of the factor in the promoter, -1000 to +100 bp from the transcription start site

Bound genes, continued:
RELT, REPIN1, REPS1, RER1, RERE, RESF1, REST, RETREG1, RETSAT, REV1, REV3L, REX1BD, REXO1, REXO4, REXO5, RFC1, RFC2, RFC3, RFC4, RFC5, RFESD, RFFL, RFK, RFNG, RFTN1,
RFWD3, RFX1, RFX2, RFX3, RFX5, RFX5-AS1, RFXANK, RFXAP, RGCC, RGL1, RGL2, RGMB-AS1, RGPD8, RGS10, RGS12, RGS16, RGS2, RGS20, RGS5, RGS7, RGS9, RGS9BP, RHBDD1, RHBDD3, RHBDF1,
RHCE, RHEBL1, RHOA, RHOBTB1, RHOBTB2, RHOBTB2-AS1, RHOBTB3, RHOC, RHOF, RHOG, RHOJ, RHOQ, RHOT1, RHOT2, RIBC1, RIBC2, RIC8B, RICTOR, RIF1, RIGI, RILP, RILPL2, RIN3, RINT1, RIOK1,
RIOK2, RIOK3, RIOX1, RIPK1, RIPK2, RIPOR2, RIPPLY2, RIT1, RITA1, RLF, RLIG1, RLIM, RMC1, RMDN1, RMDN3, RMI1, RMI2, RMND1, RMND5A, RMND5B, RMP24, RMP24P1, RMP64, RMRP, RN7SK,
RN7SKP114, RN7SKP51, RN7SKP91, RN7SKP92, RN7SL153P, RN7SL169P, RN7SL209P, RN7SL241P, RN7SL33P, RN7SL346P, RN7SL444P, RN7SL446P, RN7SL45P, RN7SL525P, RN7SL580P, RN7SL688P, RN7SL698P, RN7SL736P, RN7SL784P, RN7SL789P, RN7SL809P, RN7SL815P, RN7SL824P, RN7SL832P, RN7SL856P,
RNA5SP146, RNA5SP21, RNA5SP259, RNA5SP283, RNA5SP323, RNA5SP324, RNA5SP33, RNA5SP362, RNA5SP481, RNA5SP492, RNA5SP493, RNA5SP60, RNA5SP78, RNASE4, RNASEH2A, RNASEH2B, RNASEH2C, RND1, RND2, RND3, RNF11, RNF113A, RNF115, RNF121, RNF123,
RNF125, RNF13, RNF130, RNF138, RNF139, RNF139-DT, RNF14, RNF141, RNF146, RNF166, RNF168, RNF169, RNF181, RNF185, RNF187, RNF19A, RNF19B, RNF20, RNF207, RNF212B, RNF213, RNF213-AS1, RNF216, RNF217, RNF220,
RNF227, RNF25, RNF26, RNF32, RNF32-DT, RNF34, RNF38, RNF4, RNF41, RNF43, RNF44, RNF6, RNF8, RNFT1, RNFT1-DT, RNFT2, RNGTT, RNH1, RNPC3, RNPC3-DT, RNPEP, RNU1-36P, RNU1-6P, RNU1-8P, RNU12,
RNU2-17P, RNU4-14P, RNU4-2, RNU4-41P, RNU4-60P, RNU4-86P, RNU4ATAC, RNU4ATAC16P, RNU4ATAC18P, RNU5A-1, RNU5A-8P, RNU5B-1, RNU5D-1, RNU5E-1, RNU5E-4P, RNU5E-6P, RNU5E-9P, RNU5F-1, RNU5F-8P, RNU6-1039P, RNU6-1062P, RNU6-1109P, RNU6-1174P, RNU6-118P, RNU6-1228P,
RNU6-1250P, RNU6-1276P, RNU6-1309P, RNU6-131P, RNU6-141P, RNU6-2, RNU6-249P, RNU6-318P, RNU6-396P, RNU6-409P, RNU6-433P, RNU6-481P, RNU6-520P, RNU6-532P, RNU6-554P, RNU6-563P, RNU6-593P, RNU6-678P, RNU6-7, RNU6-789P, RNU6-858P, RNU6-85P, RNU6-9, RNU6-920P, RNU6-92P,
RNU6ATAC, RNU6ATAC34P, RNU7-1, RNU7-156P, RNU7-175P, RNU7-27P, RNVU1-14, RNVU1-15, RNVU1-2, RNVU1-21, RNVU1-23, RNVU1-27, RNVU1-28, RNVU1-2A, RNVU1-3, RNVU1-31, RNVU1-34, RNVU1-6, RNY1, RNY3, RNY4, RO60, ROBO1, ROBO2, ROBO3,
ROCK1, ROCK1P1, ROGDI, ROMO1, ROR1, ROR1-AS1, RORA-AS1, RP9P, RPA1, RPA3, RPAIN, RPAP3, RPF1, RPF2, RPGRIP1L, RPH3AL, RPIA, RPL10, RPL10A, RPL11, RPL11P5, RPL12, RPL13, RPL13P5, RPL15,
RPL17P19, RPL18, RPL19P1, RPL19P4, RPL21, RPL21P122, RPL21P92, RPL22L1, RPL22P19, RPL23, RPL23AP5, RPL23AP79, RPL24, RPL26, RPL26L1, RPL26L1-AS1, RPL27, RPL27A, RPL28, RPL29, RPL32, RPL32P27, RPL32P3, RPL34, RPL34-DT,
RPL35, RPL35A, RPL35AP18, RPL35AP26, RPL36, RPL36A, RPL36A-HNRNPH2, RPL36AL, RPL37, RPL37P14, RPL38, RPL39, RPL39L, RPL4, RPL41, RPL5P11, RPL6, RPL7, RPL7AP26, RPL7AP29, RPL7AP32, RPL7L1, RPL8, RPL9, RPLP0,
RPLP0P10, RPLP0P12, RPLP1, RPLP2, RPLP2P4, RPN1, RPN2, RPP14, RPP30, RPP38, RPP38-DT, RPP40, RPRD1A, RPRD1B, RPRD2, RPRML, RPS10, RPS10-NUDT3, RPS11, RPS11P7, RPS12, RPS13, RPS14, RPS15, RPS15A,
RPS16, RPS16P7, RPS17, RPS17P6, RPS17P7, RPS19, RPS19BP1, RPS2, RPS20, RPS20P20, RPS20P28, RPS20P29, RPS21, RPS21-DT, RPS24, RPS25, RPS25P3, RPS26, RPS27, RPS27A, RPS29, RPS2P46, RPS3, RPS3A, RPS4X,
RPS4XP16, RPS5, RPS5P5, RPS6, RPS6KA2, RPS6KB2, RPS6KC1, RPS6KL1, RPS7, RPS7P1, RPS7P3, RPS8, RPSA, RPSAP31, RPTOR, RPUSD1, RPUSD2, RPUSD3, RRAGA, RRAGC, RRAGC-DT, RRAS, RRAS2, RREB1, RRM1,
RRM2, RRM2B, RRM2P2, RRN3, RRN3P1, RRP1, RRP12, RRP15, RRP1B, RRP36, RRP7A, RRP9, RRS1, RRS1-DT, RSBN1, RSBN1L, RSF1, RSL1D1, RSL24D1, RSPH4A, RSPO2, RSPRY1, RSRC1, RSRP1, RTBDN,
RTCA, RTEL1, RTEL1-TNFRSF6B, RTF2, RTKN, RTKN2, RTL10, RTL8B, RTL9, RTN2, RTN3, RTN4, RTN4RL1, RTTN, RUFY1, RUFY2, RUFY3, RUNDC1, RUNX1T1, RUNX3, RUSC1, RUSC1-AS1, RUSC2, RUVBL1, RUVBL2,
RWDD2A, RWDD3, RWDD3-DT, RWDD4, RXFP4, RYR2, S100A10, S100A11, S100A2, S100A4, S100G, S100P, S1PR1, SAAL1, SAC3D1, SACK1B, SACM1L, SAFB, SAFB2, SAMD10, SAMD11, SAMD13, SAMD14, SAMD3, SAMD4A,
SAMD4B, SANBR, SAP30, SAP30-DT, SAP30BP, SAPCD2, SAR1A, SAR1B, SARAF, SARNP, SARS2, SART1, SART3, SAT1, SAT1-DT, SATB1, SATB2, SATB2-AS1, SAV1, SAXO1, SAXO2, SAXO6, SBF1P2, SBF2, SBNO1,
SBNO2, SCAANT1, SCAF11, SCAF4, SCAF8, SCAI, SCAMP1, SCAMP1-AS1, SCAMP2, SCAMP3, SCAMP5, SCAND1, SCAND3, SCAND3-AS1, SCAP, SCAPER, SCARA5, SCARNA13, SCARNA16, SCARNA17, SCARNA2, SCAT2, SCD, SCDAL, SCFD1,
SCG2, SCG3, SCG5, SCGB1D2, SCGB2A1, SCGN, SCLT1, SCN1B, SCN2A, SCN2B, SCN3A, SCN4B, SCN8A, SCN9A, SCNN1G, SCO1, SCO2, SCOC, SCP2, SCRN1, SCRN3, SCTR-AS1, SCUBE1-AS1, SCUBE2, SCUBE3,
SCYL2, SCYL3, SDAD1, SDAD1P1, SDC1, SDC2, SDC4, SDCBP2, SDCCAG8, SDE2, SDF2, SDF2L1, SDHAF2, SDHAF3, SDHAP2, SDHAP3, SDHB, SDHC, SDHD, SDK1, SDK2, SDR39U1, SDSL, SEC11A, SEC13,
SEC14L1, SEC16A, SEC1P, SEC22A, SEC22B, SEC22C, SEC23A, SEC23IP, SEC24A, SEC24B, SEC24C, SEC24D, SEC31A, SEC61A2, SEC61B, SEC63, SECISBP2, SECISBP2L, SEH1L, SELENBP1, SELENOF, SELENOH, SELENOI, SELENOM, SELENOOLP,
SELENOP, SEM1, SEMA3A, SEMA3B, SEMA3C, SEMA4B, SEMA5B, SEMA6A, SEMA7A, SENP2, SENP5, SENP6, SEPHS1, SEPTIN1, SEPTIN10, SEPTIN11, SEPTIN3, SEPTIN7, SEPTIN7-DT, SEPTIN7P1, SEPTIN7P13, SEPTIN7P2, SEPTIN8, SEPTIN9, SERAC1,
SERF2, SERGEF, SERHL2, SERINC1, SERINC3, SERINC5, SERP1, SERPINB1, SERPINE1, SERPINE2, SERPINH1, SERPINI1, SERTAD1, SERTAD2, SERTAD3, SERTAD3-AS1, SERTAD4, SESN1, SESN2, SESN3, SET, SETBP1, SETD1A, SETD1B, SETD4,
SETD5, SETD6, SETD9, SETDB2, SETMAR, SETX, SEZ6, SEZ6L2, SF1, SF3A2, SF3A3, SF3B2, SF3B3, SF3B4, SF3B5, SF3B6, SFI1, SFMBT2, SFPQ, SFR1, SFSWAP, SFT2D2, SFXN2, SGF29, SGK1,
SGK3, SGMS1, SGO2, SGSM1, SGSM2, SGSM3, SGTA, SGTB, SH2B1, SH2B3, SH2D5, SH2D6, SH3BGR, SH3BGRL2, SH3BP5-AS1, SH3D19, SH3GL1, SH3GL3, SH3GLB1, SH3GLB2, SH3RF2, SHARPIN, SHC1, SHC4, SHCBP1,
SHF, SHISA8, SHISAL2B, SHKBP1, SHLD1, SHLD2, SHLD3, SHMT2, SHOC1, SHOC2, SHOX2, SHPK, SHQ1, SHROOM3, SIAE, SIAH1, SIDT1, SIDT2, SIK2, SIL1, SIM2, SINHCAF, SIPA1L1, SIPA1L1-AS1, SIPA1L3,
SIRAL2, SIRPA, SIRT1, SIRT2, SIRT3, SIRT4, SIRT6, SIRT7, SIX1, SIX2, SIX4, SKA1, SKA2, SKA3, SKAP1, SKAP2, SKI, SKIC2, SKIC3, SKIC8, SKIDA1, SKP1, SKP2, SLBP, SLC11A2,
SLC12A5-AS1, SLC12A6, SLC12A9, SLC13A4, SLC14A2, SLC15A4, SLC16A1, SLC16A11, SLC16A13, SLC16A3, SLC16A4, SLC17A5, SLC18B1, SLC19A1, SLC19A2, SLC1A3, SLC1A4, SLC1A5, SLC20A2, SLC22A11, SLC22A15, SLC22A23, SLC22A4, SLC22A5, SLC24A1,
SLC25A1, SLC25A10, SLC25A14, SLC25A15, SLC25A16, SLC25A17, SLC25A19, SLC25A23, SLC25A25, SLC25A26, SLC25A27, SLC25A28, SLC25A3, SLC25A30, SLC25A35, SLC25A36, SLC25A37, SLC25A39, SLC25A40, SLC25A44, SLC25A46, SLC25A48, SLC25A51, SLC25A53, SLC25A6,
SLC26A11, SLC26A2, SLC26A6, SLC27A1, SLC27A3, SLC27A5, SLC27A6, SLC29A1, SLC2A1, SLC2A1-DT, SLC2A11, SLC2A12, SLC2A4, SLC2A4RG, SLC2A9, SLC30A1, SLC30A5, SLC30A6, SLC30A6-DT, SLC30A7, SLC30A9, SLC31A2, SLC33A1, SLC33A2, SLC35A1,
SLC35A2, SLC35A3, SLC35B1, SLC35B3, SLC35B4, SLC35D1, SLC35D2, SLC35E1, SLC35E2B, SLC35E3, SLC35F3, SLC35F5, SLC35G1, SLC35G2, SLC36A1, SLC36A3, SLC37A1, SLC37A3, SLC37A4, SLC38A10, SLC38A2, SLC38A2-AS1, SLC38A4-AS1, SLC38A6, SLC38A9,
SLC39A11, SLC39A13, SLC39A14, SLC39A3, SLC39A6, SLC39A8, SLC39A9, SLC3A2, SLC41A1, SLC41A2, SLC43A1, SLC44A1, SLC44A2, SLC46A1, SLC48A1, SLC4A11, SLC4A1AP, SLC4A2, SLC4A4, SLC4A5, SLC52A3, SLC5A6, SLC60A1, SLC60A2, SLC60A2-DT,
SLC61A1, SLC68A1, SLC6A12, SLC6A15, SLC6A17, SLC6A2, SLC6A6, SLC6A9, SLC71A1, SLC71A2, SLC71A3P, SLC75A1, SLC7A11, SLC7A2, SLC7A7, SLC8A2, SLC9A1, SLC9A4, SLC9A5, SLC9A6, SLC9A7, SLC9B1, SLC9D1, SLCO2A1, SLCO3A1,
SLCO4A1, SLF1, SLF2, SLFN11, SLFN12, SLFN5, SLFNL1, SLIRP, SLIRP-OT1, SLK, SLMAP, SLTM, SLU7, SLX4IP, SLX9, SMAD1, SMAD3, SMAD3-AS1, SMAD4, SMAD5, SMAD6, SMAD7, SMAD9, SMAP2, SMARCA2,
SMARCA4, SMARCAD1, SMARCAD1-DT, SMARCB1, SMARCC1, SMARCC2, SMARCD1, SMARCD2, SMARCD3, SMARCE1, SMC1A, SMC3, SMC4, SMC5, SMCHD1, SMCR8, SMDT1, SMG1P3, SMG1P5, SMG5, SMG6, SMG7, SMG7-AS1, SMG8, SMG9,
SMIM10L2B, SMIM12, SMIM13, SMIM14, SMIM14-DT, SMIM15, SMIM19, SMIM2-AS1, SMIM20, SMIM30, SMIM43, SMIM5, SMIM7, SMNDC1, SMO, SMOX, SMPD2, SMPD4, SMPD4BP, SMTNL2, SMUG1, SMYD4, SNAI1, SNAI3-AS1, SNAP23,
SNAP25-AS1, SNAP29, SNAP47, SNAP91, SNAPC2, SNAPC5, SNAPIN, SNCA, SNCAIP-AS3, SNCB, SND1, SNF8, SNHG10, SNHG11, SNHG15, SNHG17, SNHG20, SNHG21, SNHG25, SNHG29, SNHG3, SNHG31, SNHG32, SNHG33, SNHG5,
SNHG7, SNHG8, SNIP1, SNORA13, SNORA14B, SNORA17A, SNORA17B, SNORA21, SNORA24, SNORA24B, SNORA26, SNORA40C, SNORA47, SNORA50C, SNORA78, SNORA7A, SNORA80D, SNORD104, SNORD12C, SNORD13, SNORD15A, SNORD45C, SNORD46, SNORD48, SNORD49A,
SNORD50B, SNORD54, SNORD55, SNORD59A, SNORD61, SNORD70B, SNORD84, SNORD95, SNRNP25, SNRNP27, SNRNP35, SNRNP48, SNRNP70, SNRPA, SNRPA1, SNRPB, SNRPB2, SNRPC, SNRPD1, SNRPD2, SNRPD3, SNRPE, SNRPF, SNRPF-DT, SNRPG,
SNUPN, SNW1, SNX1, SNX10, SNX10-AS1, SNX11, SNX12, SNX14, SNX18, SNX19, SNX2, SNX21, SNX24, SNX3, SNX30, SNX30-DT, SNX33, SNX6, SNX9, SOBP, SOCS1, SOCS2, SOCS2-AS1, SOCS3, SOCS4,
SOCS7, SOD1, SOD2, SON, SORBS1, SORBS3, SORL1, SORT1, SOS1, SOS2, SOST, SOWAHC, SOX12, SOX2-OT, SOX5, SOX6, SOX9, SOX9-AS1, SP1, SP110, SP2, SP3, SP6, SPA17, SPACA5,
SPACA6, SPACA9, SPAG1, SPAG16, SPAG17, SPAG4, SPAG5, SPAG7, SPAG8, SPAG9, SPART, SPATA1, SPATA13, SPATA17, SPATA20, SPATA24, SPATA31G1, SPATA4, SPATA41, SPATA7, SPATA9, SPATS2, SPC24, SPC25, SPECC1,
SPECC1-DT, SPECC1L, SPECC1L-ADORA2A, SPEF1, SPEF2, SPEN, SPG11, SPG21, SPHK1, SPHK2, SPICP5, SPIDR, SPIN1, SPIN2B, SPIN3, SPINT2, SPIRE1, SPNS1, SPOCD1, SPOCK1, SPOP, SPOPL, SPPL2A, SPPL2B, SPPL3,
SPRED1, SPRED2, SPRED3, SPRING1, SPRY1, SPRY2, SPRY3, SPRY4, SPRYD4, SPRYD7, SPSB1, SPSB3, SPSB4, SPTAN1, SPTB, SPTBN1, SPTBN4, SPTLC2, SPTSSB, SPTY2D1, SPX, SQSTM1, SRA1, SRBD1, SRCAP,
SRCAP-AS1, SRD5A1, SRD5A3-AS1, SREBF1, SREBF2, SREK1IP1, SRF, SRFBP1, SRGAP1, SRGAP3, SRP14, SRP14-DT, SRP19, SRP54, SRP68, SRP72, SRP72P2, SRP9, SRPK1, SRPK2, SRPRA, SRPX, SRRD, SRRM2, SRRM2-AS1,
SRRM3, SRRM5, SRRT, SRSF10, SRSF11, SRSF2, SRSF3, SRSF4, SRSF5, SRSF6, SRSF7, SRSF9, SRXN1, SS18L2, SSBP1, SSBP2, SSH1, SSNA1, SSR1, SSR2, SSR3, SSR4P1, SSRP1, SSTR5, SSTR5-AS1,
SSU72, SSU72-AS1, SSX2IP, ST13, ST20-MTHFS, ST3GAL1, ST3GAL2, ST3GAL5, ST6GAL1, ST6GALNAC3, ST6GALNAC5, ST6GALNAC6, ST7-AS1, ST7-OT4, ST7L, ST8SIA1, ST8SIA4, STAG1, STAG1-DT, STAG2, STAG3L4, STAG3L5P, STAM, STAM-DT, STAM2,
STAMBP, STAMBPL1, STARD10, STARD13, STARD3, STARD4, STARD4-AS1, STARD9, STAT1, STAT2, STAT3, STAT6, STAU2, STAU2-AS1, STC1, STC2, STIL, STIM1, STIM2, STING1, STIP1, STK10, STK11, STK11IP, STK16,
STK17A, STK25, STK3, STK33, STK35, STK36, STK38L, STK4, STK4-DT, STK40, STKLD1, STMN1, STMN3, STMND1, STMP1, STN1, STOML1, STOML2, STOML3, STON2, STOX1, STOX2, STPG1, STPG2, STRA6,
STRADA, STRC, STRIP1, STRIP2, STRN, STRN3, STT3B, STUM, STX10, STX11, STX16, STX16-NPEPL1, STX17, STX18, STX18-AS1, STX3, STX4, STX5-DT, STX6, STX7, STX8, STXBP3, STYK1, STYXL1, SUB1,
SUCO, SUFU, SUGCT, SUGT1, SUGT1-DT, SUGT1P1, SUGT1P3, SUGT1P4-STRA6LP, SUGT1P4-STRA6LP-CCDC180, SULF1, SULF2, SULT2B1, SULT6B1, SUMO1, SUN1, SUN2, SUOX, SUPT20H, SUPT3H, SUPT4H1, SUPT5H, SUPT6H, SUPT7L, SUPV3L1, SURF4,
SUSD1, SUZ12, SV2C, SVBP, SVIL, SVIL-AS1, SVIP, SVOP, SWT1, SYAP1, SYBU, SYCE1L, SYCE2, SYCE3, SYCN, SYCP2L, SYDE1, SYK, SYMPK, SYNCRIP, SYNE1, SYNE2, SYNE3-AS1, SYNGAP1, SYNGR2,
SYNGR4, SYNJ1, SYNJ2BP, SYNJ2BP-COX16, SYNPO, SYNPO2, SYNPR, SYPL1, SYPL2, SYS1, SYS1-DBNDD2, SYT1, SYT12, SYT14, SYT17, SYT2, SYT4, SYT6, SYT7, SYTL1, SZRD1, SZT2, TAB2, TAB3, TACC1,
TACC2, TACC3, TACO1, TADA2A, TADA3, TAF1, TAF10, TAF11, TAF13, TAF15, TAF1C, TAF1D, TAF2, TAF3, TAF4, TAF5, TAF5L, TAF6, TAF7, TAF8, TAF9, TAFA2, TAFAZZIN, TAGLN2, TAMM41,
TANC1, TAOK1, TAOK2, TAP1, TAPT1, TARBP1, TARID, TARS1, TARS2, TARS3, TAS1R1, TAS2R2, TASOR, TASOR2, TAT-AS1, TATDN3, TAX1BP1-AS1, TBC1D1, TBC1D10B, TBC1D12, TBC1D14, TBC1D15, TBC1D17, TBC1D19, TBC1D2,
TBC1D22A, TBC1D25, TBC1D2B, TBC1D30, TBC1D3P7, TBC1D4, TBC1D5, TBC1D8B, TBC1D9, TBC1D9B, TBCB, TBCC, TBCCD1, TBCD, TBCEL, TBCK, TBK1, TBKBP1, TBL1X, TBL1XR1, TBL2, TBL3, TBP, TBPL1, TBX18,
TBX2, TBX3, TBX6, TBXA2R, TBXAS1, TCAF1, TCEA1, TCEAL9, TCEANC, TCEANC2, TCERG1, TCF12, TCF25, TCF3, TCF4, TCF7, TCF7L2, TCP11L2, TCTA, TCTN1, TCTN3, TDG, TDP1, TDP2, TDRD10,
TDRD3, TDRD7, TDRKH, TDRKH-AS1, TEAD1, TEAD2, TEAD4, TEC, TECPR1, TECPR2, TECR, TEDC1, TEDC2-AS1, TEFM, Telomerase-vert, TENM3, TENT2, TENT4B, TENT5A, TENT5C, TENT5C-DT, TEP1, TERC, TERF2, TES,
TESK2, TET1, TET3, TEX10, TEX14, TEX19, TEX22, TEX26-AS2, TEX261, TEX38, TEX9, TFAM, TFAP2A, TFAP4, TFB1M, TFB2M, TFDP1, TFDP2, TFEB, TFIP11, TFIP11-DT, TFPI2, TFPT, TGFA, TGFB1,
TGFB2, TGFB3, TGFBI, TGFBR2, TGIF1, TGIF2, TGILR, TGM2, TGOLN2, TGS1, THADA, THAP10, THAP11, THAP12P8, THAP2, THAP3, THAP4, THAP7, THAP7-AS1, THAP8, THAP9, THAP9-AS1, THBS1, THBS3-AS1, THBS4,
THBS4-AS1, THEM4, THEM6, THNSL1, THOC1, THOC2, THOC5, THOC6, THRAP3, THRB, THSD4, THTPA, THUMPD3, THUMPD3-AS1, TIA1, TIAM1, TIAM2, TICAM2, TICRR, TIGAR, TIGD1, TIGD6, TIMELESS, TIMM10, TIMM13,
TIMM17A, TIMM17B, TIMM22, TIMM23, TIMM23B, TIMM29, TIMM44, TIMM8A, TIMM8B, TIMM9, TIMP1, TIMP2, TIMP3, TIPARP, TIPE2, TIPIN, TIPRL, TIRAP, TIRAP-AS1, TJAP1, TJP2, TJP3, TK2, TKFC, TLCD1,
TLCD3B, TLCD4, TLCD4-RWDD3, TLCD5, TLDC2, TLE1, TLE1-DT, TLE2, TLE4, TLE6, TLK2, TLL2, TLN2, TLR3, TLR5, TLX1, TLX1NB, TLX3, TM2D1, TM4SF19-AS1, TM7SF2, TM7SF3, TM9SF1, TM9SF3, TMA16,
TMBIM1, TMBIM4, TMBIM6, TMC1, TMC7, TMC8, TMCC1, TMCC1-DT, TMCC2, TMCO1, TMCO2, TMCO4, TMED1, TMED10, TMED2, TMED3, TMED4, TMED5, TMED7, TMED7-TICAM2, TMED8, TMED9, TMEM100, TMEM101, TMEM102,
TMEM105, TMEM106C, TMEM108, TMEM109, TMEM11, TMEM114, TMEM115, TMEM116, TMEM117, TMEM120A, TMEM120B, TMEM121, TMEM121B, TMEM123, TMEM123-DT, TMEM126A, TMEM126B, TMEM127, TMEM128, TMEM129, TMEM130, TMEM131L, TMEM132A, TMEM134, TMEM138,
TMEM141, TMEM144, TMEM147, TMEM147-AS1, TMEM14A, TMEM14B, TMEM14B-DT, TMEM150A, TMEM150C, TMEM161B, TMEM161B-DT, TMEM164, TMEM167A, TMEM167B, TMEM167B-DT, TMEM168, TMEM169, TMEM170A, TMEM170B, TMEM177, TMEM179, TMEM179B, TMEM181, TMEM183A, TMEM184B,
TMEM184C, TMEM186, TMEM198, TMEM200A, TMEM203, TMEM208, TMEM214, TMEM216, TMEM222, TMEM230, TMEM232, TMEM234, TMEM237, TMEM238, TMEM242, TMEM245, TMEM248, TMEM250, TMEM254, TMEM255A, TMEM255B, TMEM258, TMEM259, TMEM260, TMEM263,
TMEM266, TMEM268, TMEM274P, TMEM30A-DT, TMEM33, TMEM37, TMEM38A, TMEM39A, TMEM39B, TMEM41A, TMEM41B, TMEM44, TMEM45A, TMEM50A, TMEM50B, TMEM51, TMEM51-AS1, TMEM52, TMEM59, TMEM60, TMEM63A, TMEM63C, TMEM68, TMEM69, TMEM79,
TMEM82, TMEM87A, TMEM9, TMEM91, TMF1, TMLHE, TMOD2, TMPO-AS1, TMPOP2, TMPPE, TMSB10, TMSB15B, TMSB4XP4, TMT1A, TMT1B, TMTC1, TMTC2, TMTC3, TMUB1, TMUB2, TMX1, TMX3, TMX4, TNC, TNFAIP1,
TNFAIP2, TNFAIP3, TNFAIP8, TNFRSF10B, TNFRSF10C, TNFRSF10D, TNFRSF11A, TNFRSF19, TNFRSF1A, TNFRSF21, TNFRSF8, TNFSF18, TNIK, TNIP1, TNK2, TNKS, TNKS2-DT, TNNC2, TNNT1, TNPO1, TNPO2, TNPO3, TNR, TNRC6A, TNRC6B,
TNRC6C, TNS1, TOB1, TOB1-AS1, TOB2, TOE1, TOGARAM2, TOM1, TOM1L1, TOM1L2, TOMM20, TOMM22, TOMM40, TOMM40L, TOMM5, TOMM6, TOMM70, TOP1, TOP2A, TOP2B, TOP3A, TOP3B, TOP6BL, TOPBP1, TOR1A,
TOR1AIP1, TOR1B, TOR2A, TOX-DT, TOX4, TP53BP1, TP53BP2, TP53I11, TP53INP2, TP53TG5, TP73, TPBG, TPD52, TPD52L1, TPD52L2, TPGS2, TPH2, TPI1, TPI1P2, TPK1, TPM1, TPM3, TPM4, TPP2, TPR,
TPRA1, TPRG1L, TPRKB, TPST1, TPST2, TPX2, TRA2A, TRA2B, TRABD2B, TRADD, TRAF1, TRAF3IP2, TRAF3IP2-AS1, TRAF4, TRAF6, TRAIP, TRAJ23, TRAJ24, TRAJ7, TRAM1, TRAM2, TRAM2-AS1, TRAP1, TRAPPC1, TRAPPC10,
TRAPPC11, TRAPPC12, TRAPPC13, TRAPPC14, TRAPPC2, TRAPPC2B, TRAPPC3, TRAPPC4, TRAPPC6B, TRAPPC8, TRAPPC9, TRAV13-2, TRAV29DV5, TRAV39, TRAV40, TRAV5, TRAV8-3, TRBV14, TRCR1, TRD-AS1, TRDMT1, TREX2, TRGV5P, TRGV7, TRIAP1,
TRIB1, TRIB3, TRIM11, TRIM11-AS1, TRIM13, TRIM15, TRIM16L, TRIM2, TRIM23, TRIM24, TRIM25, TRIM27, TRIM28, TRIM32, TRIM33, TRIM35, TRIM36, TRIM37, TRIM38, TRIM41, TRIM44, TRIM45, TRIM46, TRIM52, TRIM56,
TRIM59, TRIM59-IFT80, TRIM62, TRIM65, TRIM67, TRIM8, TRIO, TRIOBP, TRIP10, TRIP11, TRIP12, TRIP13, TRIP4, TRIP6, TRIR, TRMO, TRMT1, TRMT11, TRMT112, TRMT1L, TRMT2A, TRMT44, TRMT5, TRMT6, TRMT61A,
TRMT61B, TRMT9B, TRMU, TRNT1, TROAP, TRPC4, TRPC4AP, TRPC7, TRPM3, TRPM4, TRPM7, TRPT1, TRPV2, TRUB1, TSACC, TSC2, TSC22D1, TSC22D2, TSC22D3, TSC22D4, TSEN15, TSEN34, TSEN54, TSFM, TSGA10,
TSHZ1, TSHZ3, TSKU, TSKU-AS1, TSLIG1, TSLIG2, TSLIG3B, TSLIG3C, TSN, TSNARE1, TSNAXIP1, TSPAN10, TSPAN12, TSPAN17, TSPAN3, TSPAN31, TSPAN33, TSPAN6, TSPAN9-IT1, TSPEAR-AS1, TSPY26P, TSPYL2, TSPYL4, TSR1, TSR2,
TSR3, TSSC4, TSSK2, TSSK3, TSSK6, TST, TSTD3, TTC1, TTC13, TTC16, TTC19, TTC21A, TTC21B, TTC23, TTC23L, TTC23L-AS1, TTC24, TTC27, TTC28, TTC28-AS1, TTC31, TTC32, TTC33, TTC38, TTC39A,
TTC39B, TTC4, TTC41P, TTC5, TTC6, TTC8, TTC9C, TTF1, TTF2, TTI1, TTI2, TTL, TTLL12, TTLL7, TTLL8, TTYH2, TUB, TUBA1A, TUBA1B, TUBA1C, TUBA4A, TUBB, TUBB2A, TUBB2B, TUBB4B,
TUBB8P1, TUBGCP2, TUBGCP3, TUBGCP4, TUBGCP5, TUBGCP6, TUFM, TUFT1, TULP3, TULP4, TUSC2, TUT1, TUT7, TVP23B, TVP23C, TVP23C-CDRT4, TWIST1, TWNK, TXLNA, TXLNB, TXLNG, TXN2, TXNDC11, TXNDC12, TXNDC15,
TXNDC16, TXNDC5, TXNDC9, TXNIP, TXNL4A, TXNRD1, TYK2, TYMS, TYRO3, TYSND1, TYW2, TYW5, TZMP1, U2AF1L4, U2AF2, U2SURP, U2SURP-AS1, U47924.2, U62317.1, UACA, UAP1L1, UBA1, UBA2, UBA5, UBA52,
UBA6, UBA6-DT, UBAC2, UBAC2-AS1, UBALD2, UBAP1L, UBAP2, UBAP2L, UBASH3B, UBB, UBC, UBE2A, UBE2C, UBE2D3, UBE2E1, UBE2E3, UBE2F, UBE2F-SCLY, UBE2G1, UBE2G2, UBE2I, UBE2J1, UBE2J2, UBE2L3, UBE2N,
UBE2O, UBE2Q1, UBE2Q2, UBE2S, UBE2V1, UBE2V1P4, UBE2V2P4, UBE2W, UBE2Z, UBE3B, UBE3C, UBE3D, UBE4A, UBE4B, UBFD1, UBIAD1, UBL5, UBL7, UBL7-DT, UBLCP1, UBN1, UBN2, UBOX5, UBQLN2, UBQLN4,
UBR1, UBR2, UBR5, UBTD1, UBTF, UBXN1, UBXN2B, UBXN6, UBXN7, UBXN7-AS1, UBXN8, UCHL1, UCHL1-DT, UCHL3, UCHL5, UCK1, UFC1, UFD1, UFL1, UFM1, UFSP1, UGDH, UGDH-AS1, UGGT1, UGGT2,
UGP2, UGT8, UHMK1, UHRF1, UIMC1, ULBP1, ULBP2, ULK1, ULK2, ULK3, ULK4, UMPS, UNC119, UNC13A, UNC13D, UNC45A, UNC50, UNC5B, UNC5C, UNC93B1, UNK, UNKL, UNKL-AS1, UPF3A, UPP1,
UPRT, UQCC1, UQCC2, UQCC3, UQCC4, UQCC5, UQCC6, UQCR11, UQCRB, UQCRB-AS1, UQCRC2, UQCRH, URB1, URB2, URGCP, URGCP-MRPS24, URI1, URM1, UROD, USE1, USF1, USF2, USHBP1, USP1, USP11,
USP12, USP13, USP16, USP18, USP19, USP2, USP2-AS1, USP22, USP24, USP25, USP27X, USP27X-DT, USP3, USP30, USP31, USP32, USP36, USP38, USP39, USP4, USP42, USP43, USP44, USP45, USP47,
USP48, USP49, USP5, USP53, USP54, USP6NL, USP6NL-AS1, USP7, USP8, USP9X, USPL1, UST, UTP14A, UTP18, UTP23, UTP25, UTP3, UTP6, UTRN, UTS2, UTS2B, VAC14, VAMP1, VAMP2, VAMP4,
VAMP7, VANGL1, VANGL2, VAPA, VARS1, VARS2, VASH2, VAT1, Vault, VAV3, VCF1, VCPIP1, VCPKMT, VDAC1, VDAC2, VDR, VEGFA, VEPH1, VESTAR, VEZF1, VGLL2, VGLL4, VHL, VILL, VIM,
VIRMA, VIRMA-DT, VIT, VKORC1, VLDLR-AS1, VMA12, VMA22, VMAC, VMP1, VPS11, VPS13A, VPS13B, VPS13B-DT, VPS13C, VPS13D, VPS16, VPS25, VPS26C, VPS28, VPS29, VPS33A, VPS33B, VPS33B-DT, VPS35, VPS35L,
VPS36, VPS37A, VPS37B, VPS37D, VPS39, VPS41, VPS4A, VPS4B, VPS50, VPS51, VPS54, VPS72, VPS8, VPS9D1, VRK1, VRK3, VRTN, VSIG1, VSIG10, VSIR, VSNL1, VSTM2L, VTA1, VTI1A, VTI1B,
VTRNA1-1, VTRNA1-2, VTRNA1-3, VWA5A, VWA8, VWA8-AS1, VWCE, VXN, WAC, WAPL-DT, WARS1, WARS2, WARS2-AS1, WASF1, WASF2, WASHC2A, WASHC2C, WASHC2FP, WASHC3, WASHC4, WASHC5, WASL, WASL-DT, WBP1, WBP11,
WBP2, WDFY1, WDFY2, WDFY4, WDHD1, WDPCP, WDR11, WDR11-DT, WDR12, WDR13, WDR18, WDR19, WDR24, WDR25, WDR26, WDR27, WDR3, WDR31, WDR35-DT, WDR36, WDR37, WDR4, WDR41, WDR44, WDR45,
WDR45B, WDR46, WDR47, WDR48, WDR5, WDR53, WDR55, WDR62, WDR64, WDR70, WDR73, WDR74, WDR75, WDR81, WDR82, WDR83, WDR83OS, WDR86, WDR86-AS1, WDR87, WDR89, WDR90, WDR91, WDR93, WDSUB1,
WEE2-AS1, WFDC21P, WFDC3, WHAMM, WIPF1, WIPF2, WIZ, WLS, WNK1, WNT2B, WNT5A, WNT5A-AS1, WNT5B, WNT8A, WRAP53, WRAP73, WRN, WRNIP1, WSCD1, WT1, WT1-AS, WTAP, WTIP, WWC1, WWOX-AS2,
WWP2, WWTR1, WWTR1-AS1, XAB2, XBP1, XIAP, XIST, XKR4-AS1, XKR9, XNDC1N, XPA, XPC, XPNPEP1, XPNPEP3, XPO1, XPO6, XPO7, XPOT, XPOTP1, XPR1, XRCC2, XRCC3, XRCC4, XRCC5, XRCC6,
XRN1, XRN2, XTBD1, XXYLT1, XYLB, YAF2, YAP1, YAP1-DT, YARS1, YARS2, YBEY, YBX1, YBX3, YDJC, YEATS4, YES1, YIF1B, YIPF2, YIPF3, YIPF4, YJU2B, YKT6, YLPM1, YME1L1, YOD1,
YPEL3, YPEL3-DT, YRDC, YTHDC1, YTHDC2, YTHDF2, YTHDF3, YWHAB, YWHAE, YWHAQ, YY1, Y_RNA, Z82244.2, Z93241.1, Z93930.2, Z95114.4, Z98752.4, Z99572.1, Z99774.1, Z99943.1, ZBBX, ZBED11, ZBED3, ZBED3-AS1, ZBED4,
ZBED6, ZBED8, ZBED8L, ZBTB1, ZBTB10, ZBTB11, ZBTB12, ZBTB14, ZBTB18, ZBTB20, ZBTB20-AS4, ZBTB21, ZBTB22, ZBTB25, ZBTB26, ZBTB33, ZBTB34, ZBTB35, ZBTB37, ZBTB38, ZBTB4, ZBTB41, ZBTB43, ZBTB45, ZBTB5,
ZBTB6, ZBTB8B, ZC3H10, ZC3H11A, ZC3H12A, ZC3H12C, ZC3H13, ZC3H15, ZC3H18, ZC3H4, ZC3H7B, ZC3H8, ZC3HC1, ZCCHC12, ZCCHC2, ZCCHC4, ZCCHC7, ZCCHC8, ZCCHC9, ZCRB1, ZCWPW1, ZCWPW2, ZDBF2, ZDHHC1, ZDHHC12,
ZDHHC14, ZDHHC16, ZDHHC17, ZDHHC20, ZDHHC23, ZDHHC4, ZDHHC5, ZDHHC6, ZDHHC7, ZDHHC8, ZEB2, ZEB2-AS1, ZER1, ZFAND1, ZFAND5, ZFAND6, ZFAS1, ZFC3H1, ZFHX2, ZFP1, ZFP14, ZFP30, ZFP36L1, ZFP37, ZFP62,
ZFP64, ZFPL1, ZFPM2, ZFR, ZFX, ZFYVE16, ZFYVE21, ZFYVE26, ZFYVE27, ZGPAT, ZGRF1, ZHX1, ZHX1-C8orf76, ZHX2, ZIC2, ZIK1, ZKSCAN1, ZKSCAN3, ZKSCAN4, ZKSCAN8, ZMAT1, ZMAT3, ZMIZ1, ZMIZ1-AS1, ZMPSTE24,
ZMYM1, ZMYM4, ZMYM5, ZMYND10, ZMYND12, ZMYND15, ZMYND8, ZNF10, ZNF106, ZNF112, ZNF114, ZNF12, ZNF134, ZNF138, ZNF140, ZNF142, ZNF143, ZNF143-AS1, ZNF148, ZNF155, ZNF16, ZNF165, ZNF175, ZNF18, ZNF180,
ZNF181, ZNF182, ZNF189, ZNF19, ZNF195, ZNF200, ZNF205, ZNF207, ZNF211, ZNF212, ZNF213, ZNF213-AS1, ZNF215, ZNF217, ZNF219, ZNF22-AS1, ZNF221, ZNF222, ZNF223, ZNF225, ZNF225-AS1, ZNF226, ZNF227, ZNF229, ZNF23,
ZNF230, ZNF230-DT, ZNF233, ZNF234, ZNF235, ZNF236, ZNF236-DT, ZNF239, ZNF248, ZNF25, ZNF25-DT, ZNF250, ZNF251, ZNF254, ZNF256, ZNF26, ZNF260, ZNF263, ZNF264, ZNF266, ZNF271P, ZNF274, ZNF276, ZNF280D, ZNF281,
ZNF282, ZNF283, ZNF284, ZNF285, ZNF286A, ZNF286B, ZNF296, ZNF3, ZNF300, ZNF302, ZNF32, ZNF322, ZNF324, ZNF324B, ZNF326, ZNF331, ZNF333, ZNF334, ZNF335, ZNF337, ZNF337-AS1, ZNF33B, ZNF34, ZNF341, ZNF341-AS1,
ZNF343, ZNF345, ZNF346, ZNF35, ZNF350, ZNF354A, ZNF354B, ZNF354C, ZNF365, ZNF37A, ZNF383, ZNF384, ZNF385A, ZNF385C, ZNF391, ZNF394, ZNF395, ZNF396, ZNF397, ZNF398, ZNF408, ZNF414, ZNF416, ZNF417, ZNF423,
ZNF426, ZNF426-DT, ZNF430, ZNF433-AS1, ZNF436, ZNF436-AS1, ZNF438, ZNF44, ZNF443, ZNF444, ZNF446, ZNF45, ZNF451, ZNF460, ZNF461, ZNF473, ZNF474, ZNF475, ZNF48, ZNF485, ZNF487, ZNF490, ZNF497, ZNF500, ZNF501,
ZNF503, ZNF503-AS1, ZNF503-AS2, ZNF506, ZNF507, ZNF510, ZNF511, ZNF511-PRAP1, ZNF513, ZNF517, ZNF521, ZNF524, ZNF529, ZNF529-AS1, ZNF530, ZNF536, ZNF540, ZNF544, ZNF546, ZNF547, ZNF548, ZNF549, ZNF550, ZNF552, ZNF554,
ZNF555, ZNF557, ZNF558, ZNF559, ZNF559-ZNF177, ZNF561, ZNF561-AS1, ZNF562, ZNF564, ZNF566, ZNF566-AS1, ZNF567, ZNF568, ZNF569, ZNF56P, ZNF570, ZNF571, ZNF572, ZNF573, ZNF574, ZNF575, ZNF576, ZNF579, ZNF580, ZNF581,
ZNF582, ZNF582-DT, ZNF583, ZNF584, ZNF585A, ZNF585B, ZNF586, ZNF587B, ZNF589, ZNF593, ZNF594, ZNF594-DT, ZNF596, ZNF599, ZNF605, ZNF606, ZNF606-AS1, ZNF607, ZNF608, ZNF609, ZNF613, ZNF615, ZNF616, ZNF619, ZNF620,
ZNF621, ZNF622, ZNF623, ZNF625, ZNF627, ZNF628, ZNF629, ZNF644, ZNF646, ZNF649, ZNF652, ZNF66, ZNF668, ZNF674, ZNF674-AS1, ZNF678, ZNF684, ZNF687-AS1, ZNF688, ZNF689, ZNF696, ZNF697, ZNF70, ZNF700, ZNF703,
ZNF704, ZNF706, ZNF708, ZNF709, ZNF714, ZNF718, ZNF721, ZNF724, ZNF726, ZNF74, ZNF740, ZNF749, ZNF76, ZNF767P, ZNF768, ZNF770, ZNF771, ZNF772, ZNF773, ZNF774, ZNF775, ZNF776, ZNF778, ZNF778-DT, ZNF780A,
ZNF780B, ZNF783, ZNF786, ZNF787, ZNF789, ZNF79, ZNF790, ZNF790-AS1, ZNF791, ZNF792, ZNF793, ZNF793-AS1, ZNF8, ZNF8-DT, ZNF8-ERVK3-1, ZNF800, ZNF805, ZNF808, ZNF81, ZNF821, ZNF823, ZNF827, ZNF829, ZNF830, ZNF833P,
ZNF836, ZNF837, ZNF839, ZNF84-DT, ZNF85, ZNF850, ZNF860, ZNF862, ZNF875, ZNF879, ZNF880, ZNF892, ZNF91, ZNF92, ZNFX1, ZNHIT1, ZNHIT2, ZNHIT3, ZNRF2, ZNRF3-AS1, ZPR1, ZRANB2, ZRANB2-DT, ZRANB3, ZRSR2,
ZSCAN10, ZSCAN12, ZSCAN16, ZSCAN16-AS1, ZSCAN20, ZSCAN22, ZSCAN23, ZSCAN25, ZSCAN26, ZSCAN29, ZSCAN30, ZSCAN31, ZSCAN5A, ZSCAN5A-AS1, ZSCAN9, ZSWIM6, ZSWIM7, ZSWIM8, ZSWIM9, ZWILCH, ZWINT, ZYG11B, ZZEF1, ZZZ3
